Structure: adult abdominal nerve trunk
Species: Drosophila melanogaster
Database: Alliance of Genome Resources curated wild-type expression
Description: A fused terminal nerve that projects posteriorly along the midline from the posterior of the abdominal neuropil (Court et al., 2020).
Identifier: FBbt:00004099
Synonyms: abdominal median nerve trunk; AbNT; AbNvTr; median abdominal nerve; median nerve trunk; terminal abdominal nerve
Parent terms: is a adult abdominal nerve

Genes expressed here (4):
- AstA (Allatostatin A): (adult stage, immunohistochemistry) PMID:27689358; (adult stage, in situ reporter) PMID:27689358
- Oamb (Octopamine receptor in mushroom bodies): (adult stage, in situ reporter) PMID:35880044
- Octbeta2R (Octopamine beta2 receptor): (adult stage, in situ reporter) PMID:35880044
- ppk (pickpocket): (adult stage, in situ reporter) PMID:19249272
